KP-1N
Homo sapiens, Harmonizome dataset COSMIC Cell Line Gene Mutation Profiles

Human pancreatic cancer cell line, obtained from liver metastases of pancreatic tumors. (BRENDA Tissue and Enzyme Source Ontology, BTO_0003549)

Set type: cell line
Association: gene-cell line associations by mutation of gene in cell line
Measurement: gene mutation by data aggregation

Genes (350):
TEX15, VPS25, ZNF208, TSC2, NAV2, SBNO1, MRPL37, MCMDC2, TBC1D21, SEPTIN9, MYOM3, DRGX, VCX, KRT39, SLC1A3, LCN2, AHNAK, NOTCH2NLA, ADAM30, FOXRED2, SIPA1L3, E2F7, SLC16A10, DAB2, OR5D3,
KRT15, WDFY4, HEXD, SLC35F1, MKI67, RNF19A, AGBL4, ZNF585A, DOCK1, RGS20, BCAT1, LRRC69, MFSD6, ULK1, FRG2C, POLQ, TG, EHD2, OS9, ZFAT, PTPRZ1, TMTC1, SQLE, CYP11B2, INTS1,
ZNF566, USP8, ANKRD12, ARHGAP28, DSC3, WSCD1, GSTM3, SGPP2, POFUT2, DMC1, CAPN11, DPYSL4, RIMS2, KIAA1549, AMY2B, ZFR, IDE, MDH1B, ENTPD1, ERICH6, JAKMIP2, TALDO1, ATG2B, ADAMTSL2, FLNC,
ABI3BP, NARF, BAZ2B, IFT80, DUOXA2, PLCG2, DDI1, OR56A4, XKR7, RBL1, MZT1, TNNI3K, RELN, MUC5B, ACSS1, CAPN9, TMC1, CSNK1G3, DDN, TOB1, EEPD1, LMBRD1, NLRP2, TET3, DNM3,
NCOA1, UQCRC2, RNF186, CYP3A4, SPTA1, ITSN1, RBM12, DIS3L, GLIPR1L1, NUAK2, USF3, ATP2A2, POGZ, MUC19, ZFAND1, TMC5, NLRP7, ZSCAN2, DNAH2, CWF19L2, TLN1, GAD1, ACER3, FES, HSD3B2,
KPNA5, RGL3, PCDHB5, CGNL1, SF3B2, CACNA2D1, PAGE5, RPTOR, PDK4, RBBP6, BOD1L1, DCX, CHD7, EFNB3, SPIN3, ARHGEF7, WDTC1, APOA4, PRIMPOL, EGF, SOWAHB, OR9I1, PYGO1, PLD1, CELSR3,
CRLS1, SYNE1, DERL1, LIPF, KIR2DL3, MYH13, EID3, BMP4, FOXD4, SYT4, BMS1, KTI12, OR5AP2, SGCD, NCOA6, PDE4B, FKBP11, ABCB11, NRCAM, ZAP70, MUC5AC, TTN, ZNF417, FGF21, TFDP2,
SLC66A2, RBM20, FGF12, AKAP6, IL20RA, MYLK, OR13C9, CSF2RB, PCDHB3, FSIP2, PDS5A, SUPT6H, SACK1F, GFOD1, STAR, PPP4R1L, F11, AIM2, TSC22D4, ELP3, SLC17A2, MROH7, TRIM60, NCEH1, OR6C1,
WDR87, HYDIN, KIFC1, UNC5A, ENPP2, CNTN4, MUC21, TGM5, EIF4E1B, CYP2U1, SLC31A1, IL31, FAM184B, SCN2A, COL19A1, LRP1B, ABLIM2, LOC541473, PCDHGA12, ATRNL1, LTBP1, STARD9, ANP32CP, TRIM2, ECT2,
TTC8, MTCL1, APOLD1, BDP1, PRICKLE1, ABCC4, DOCK2, RUNDC3B, ALCAM, GOLGA2, SULT1E1, SLC12A9, TLR6, TMEM131L, FN1, DPP3, AQP1, WNK3, GPR101, MAGED2, DST, TASOR, PCNX2, CDH8, DNAH17,
KCNK5, RPL32, ZNF347, POLR1B, SYNPO2, GLCE, ATP8B2, FBF1, CSMD2, SLC9A9, SRGAP1, SLC5A12, GLI1, BANF2, COL4A5, HTR7, KDM4A, NLRP14, PTPN4, ANKHD1, AK7, CAPRIN1, VPS33B, STAB1, PIEZO1,
NCAM1, PRADC1, FGL2, ARL13B, DLGAP2, KIFAP3, ADAP1, ZNF616, COBLL1, THBS2, SEMA4F, PCDH15, DENND5B, PROX1, IVNS1ABP, CD109, PLCZ1, AHNAK2, SLC35G5, KIR2DL1, TP53, SLC22A4, IFNL2, CTNNA2, ARHGAP11A,
GORASP2, OLFML2A, SMYD1, KDELR2, NEK8, USP42, SLC26A9, NCAPD2, FLJ22184, TERF2IP, KRT36, ANKHD1-EIF4EBP3, NF1, RTP3, CD300E, FKBP6, ZNF831, NEB, ATP6V1E2, NIPAL2, NLRP12, LAMA1, ARFGEF1, PRSS12, QRICH2,
HPGD, SPAG4, GABRA6, CALCOCO2, KLHL6, LRRC59, SAP30, ZNF451, MTMR2, DNAH1, AKNAD1, MYH2, KRAS, PARP3, FLG, CD99L2, SCN8A, KSR2, AGAP2, MGAM, DNAH7, NOD1, ZSCAN29, RAD23A, SLC9C2
